Organism: Drosophila melanogaster
Source: FlyBase gene groups

S9 serine peptidases (S9P) (7):
CG17684, CG2528, ome, CG3744, CG11034, Dpp10, CG5355

S9 non-peptidase homologs (S9-NPH) (16):
alpha-Est3, alpha-Est1, alpha-Est8, CG12869, Jhedup, Glt, CG4382, CG45002, Nrt, alpha-Est9, Nlg2, CG5397, alpha-Est5, Gli, Ace, Est-6

Gene group: Peptidase family s9 (S9)
Identifier: FBgg0001528
Child terms with annotated genes: S9 serine peptidases (S9P) (7); S9 non-peptidase homologs (S9-NPH) (16)
